# RP11-572C21.1

Organism: Homo sapiens
Source: miEAA, NPInter mature

microRNAs (8):
- hsa-miR-204-3p
- hsa-miR-205-5p
- hsa-miR-216a-3p
- hsa-miR-27b-3p
- hsa-miR-3681-3p
- hsa-miR-376a-3p
- hsa-miR-376b-3p
- hsa-miR-6866-3p
